# Gaa

Organism: Mus musculus
Source: miEAA, miRTarBase mature

microRNAs (13):
- mmu-miR-10a-5p
- mmu-miR-10b-5p
- mmu-miR-1195
- mmu-miR-1199-5p
- mmu-miR-3064-3p
- mmu-miR-3075-5p
- mmu-miR-3089-5p
- mmu-miR-3109-3p
- mmu-miR-339-5p
- mmu-miR-5135
- mmu-miR-665-3p
- mmu-miR-706
- mmu-miR-804
